hyperlipidaemia
Homo sapiens, Harmonizome dataset GeneRIF Biological Term Annotations

Set type: biological term
Association: gene-biological term associations from literature-supported statements describing functions of genes
Measurement: association by literature curation

Genes (12):
APOA5 TCF7L2 CEBPA FOXC2 PCSK9 PPARD APOA1 PPARG APOC3 PROX1 APOA4 IL6
